Organism: Homo sapiens
Source: Harmonizome dataset Pathway Commons Protein-Protein Interactions
Set type: interacting protein
Association: protein-protein associations from low-throughput or high-throughput protein-protein interaction data
Measurement: association by data aggregation

Genes (162):
TCF7L2, KAT8, APP, PRKAR1A, RCOR1, HNRNPF, PPP1R15A, ZEB1, H3-3A, TEAD3, HDAC2, ATXN1L, HSPH1, SUMO2, CREBBP, NEDD8, SPRTN, POTEE, RBL1, KAT2B, KEAP1, EP400, PRKCSH, FAM117A, DVL2,
NRIP1, SOX6, MTA1, ECT2, KDM1A, BAG2, EEF1A1P5, SUMO1, AKAP11, TCF7L1, H3C2, STX11, CTPS2, TUBB4B, SKI, SOX13, UBC, STUB1, RPL17, RNF169, PALD1, DDX19B, FAM117B, MTA2, TGIF1,
VPS35, SIPA1L2, SOX2, ZBP1, ACTA2, HIC1, ATAD3B, BCL3, HNRNPH2, CBX4, CDKN2A, PNN, WIZ, ZEB2, UBE2I, ZNF512B, SMAD6, EHMT1, EEF1A1, MDM2, PRMT2IP, USP24, FAM53C, RB1, HSPA4,
FHL3, TUBB, HNRNPH1, EHMT2, H3-5, NOL4, SMAD4, AKTIP, PRKACA, RBBP7, TRNT1, RAI2, PLXDC2, POTEI, HSP90AA1, ACTG2, ZNF516, MSL3, ENAH, SUMO3, RBL2, PSMF1, EEF1D, HGD, ZFPM1,
IKZF1, FOXK1, SIPA1L3, CCR5, PROX1, CTBP1, SGTA, H4C6, DYNLL1, BAZ2B, CCT3, RPS29, CCNH, KLF3, DYRK1B, USP11, WDR6, ZNF217, RBBP8, POTEJ, TUFM, XRCC6, TUBA1C, SMAD1, TRAF3,
DDB1, ZFPM2, KIAA0232, EEF1A2, RPL7A, SLC25A3, IRS4, TECR, UBD, PTGES3, ELAC2, BMAL1, ORC3, RUNX1, H3-4, LZTS2, LCOR, CCNA2, DCAF7, CASP8AP2, POTEF, TUBA1A, LEF1, TROAP, HSPA5,
GLCCI1, KLF8, HDAC1, RPS28, ABCD3, EP300, H3C15, SIPA1L1, PPP1R3F, RPS4X, ACTG1, RBBP4

Gene list: CTBP2
C-terminal binding protein 2. This gene produces alternative transcripts encoding two distinct proteins. One protein is a transcriptional repressor, while the other isoform is a major component of specialized synapses known as synaptic ribbons. Both proteins contain a NAD+ binding domain similar to NAD+-dependent 2-hydroxyacid dehydrogenases. A portion of the 3' untranslated region was used to map this gene to chromosome 21q21.3; however, it was noted that similar loci elsewhere in the genome are likely. Blast analysis shows that this gene is present on chromosome 10. Several transcript variants encoding two different isoforms have been found for this gene. [provided by RefSeq, Feb 2014] (NCBI Entrez Gene Database, 1488)
Link: http://www.ncbi.nlm.nih.gov/gene/1488
